Transcription factor: TFDP1 (transcription factor Dp-1)
Species: Homo sapiens
Database: ChEA3 tissue library, retina
Content: genes co-expressed with the factor in samples of this tissue

Co-expressed genes (300):
CORO1C BMAL2 NAA50 FOXM1 CPOX TACC3 CENPW C12orf75 RRS1 PHLDA2 CEP55 RECQL DIAPH3 ERLIN1 PABPC4 PPP1R14B UHRF1 POP1 PSMD2 KIF20B ANLN ATP8B1 GLIPR1 IKBIP ITPKA
PI4K2B HYI YY2 KIF23 CDKN3 TUBB6 CFL1 RAB10 LRR1 CDCA4 DLGAP5 ASF1B PBK PRC1 EIF5A GLRX3 ARHGAP11A FRMD6 UCN2 PLEKHN1 AXL STEAP1 VPS26A PPRC1 PALM2AKAP2
TPM4 FOSL1 BUB1B DTYMK ANXA2 MARCHF4 SAPCD2 GLRX2 AC093616.4 ANKRD1 RAB35 SH3BP4 SDC1 CBFB BUB3 STEAP1B ACTR2 THOC6 S100A16 ADK OIP5 TAGLN2 CAPN2 RP11-29H23.5 ACTR3
CBR3 PLA2G12AP1 SLC45A3 BAX IFNWP19 REXO2 S100A3 NR2F2 EDEM1 TOMM34 BZW1 METAP1 STEAP3 CALHM2 HMGA1 FCRLB TAX1BP3 MRPS16 GTSE1 AVEN RP11-529A4.4 NPM1P9 NIBAN2 ANO10 CENPN
STAT6 CKLF-CMTM1 PPIA MYOF LRRC8E HSF2BP CENPE CCDC137 ADAT3 MME AC243687.1 NMT2 GINS4 CCNA2 TWIST1 ALYREF UGCG CPNE7 SERINC2 CTTN NETO2 CDC123 RDM1 CDK2AP1 CDCA2
RRM2 GPR176 ACTN4 IRAK1 MZT1 NUTF2 FADD MAP7D3 TOR4A PDCD1LG2 IFNE CCBE1 GGH LMNB2 NACC1 NAT1 TK1 TMEM233 STBD1 SAE1 CGB8 PAWR AMIGO2 ARPC5 CENPA
MELK RPL29P19 HDGF PSMD4P1 CENPO SHCBP1 DPP9 PRR11 RNASEH1 NMU CSPG4 KNSTRN CD151 HROB SKA3 RACGAP1 AGPS SSR3 ZWILCH MSN E2F7 ARF6 EIF2AK4 DUT GJD3
AOX1 CDK4 EMP3 TYMS NDOR1 TXN MGAT2 RP11-564P9.1 UAP1 CTXN1 RPS9P1 H2AZ1 CITED2 AC009237.17 AC009238.7 CDK2 HNRNPAB GTPBP4 GNPNAT1 RAN CAPN15 NRGN RHOA ANXA1 ULBP2
TROAP FOXA1 AP1M2 IQGAP3 METAP2 TRAM2 QSOX1 CLCF1 GNG10 SZRD1 AP1S1 MTFR2 VCL CAPZA1 KPNB1 VAMP5 POC1A IRX3 UBE2I SLC25A3 WDR4 KPNA2 SMS ITGB1 CPA3
ZNRF2P1 CFAP45 RP11-80H5.5 PHF19 KMT5A SFRP1 CKAP2L FLNA RPP40 ADAM9 DDX39A AC093724.2 FHOD1 RHOQP1 MT1E FAM86DP YARS2 PLK1 DHFRP1 C17orf67 ARTN GSTO1 ALDH18A1 DCBLD1 SLBP
ZNF511 ARPC4 CATSPER1 CTB-60B18.15 TNFRSF12A ERCC6L DNAJC9 TXNDC9 PCLAF MAPK12 TCF3 CIP2A PLCB3 EIF4A1 MCIDAS FHL2 ALX1 DEPDC1 AJUBA DCBLD2 PCGF6 EIF4EBP1 KIF20A MAMSTR UHMK1
AL022067.1 CKAP4 CDC42EP3 NUDT15 KIF11 PA2G4 DYNLT4 RPSAP52 SMIM15 ZDHHC20 ENTPD7 TRIM6 STK17A DDX21 CLIC4 RUMY3 SMPD4 NKX2-5 WBP1LP2 LZTS2 TONSL FLOT1 POLG TMEM71 ITGA5
